Organism: Homo sapiens
Source: Harmonizome dataset ChEA Transcription Factor Targets (part 2 of 2)
Set type: transcription factor
Association: target gene-transcription factor associations from low-throughput or high-throughput transcription factor functional studies
Measurement: association by data aggregation

Genes, continued:
MRTFA MRTFB MS4A4A MSANTD3 MSANTD4 MSH3 MSH5 MSI2 MSL1 MSL2 MSMB MSMO1 MSRA MSRB1 MSRB3 MST1 MT1F MT2A MTA3 MTAP MTARC2 MTCL2 MTCL3 MTERF2 MTERF3
MTF2 MTFR1 MTFR2 MTHFD1L MTHFS MTIF2 MTM1 MTMR10 MTMR11 MTMR12 MTMR3 MTMR4 MTMR7 MTMR8 MTMR9 MTNR1B MTO1 MTOR MTR MTRF1 MTRF1L MTRR MTSS1 MTTP MTUS1
MTX2 MUC1 MUC13 MUM1 MUTYH MVB12B MVK MVP MX2 MXD1 MXI1 MXRA7 MYADM MYBPC1 MYBPHL MYC MYCBPAP MYF6 MYH10 MYH11 MYH14 MYH4 MYH7 MYH7B MYH9
MYLK MYLK4 MYO10 MYO15A MYO18A MYO18B MYO1A MYO1B MYO1C MYO1D MYO1E MYO3B MYO5A MYO5B MYO5C MYO7A MYO7B MYO9B MYOM1 MYOM3 MYORG MYRF MYT1 MYT1L N4BP1
N4BP2L2 NAA38 NAA50 NAA80 NAALADL1 NACA NACC1 NACC2 NADK NADK2 NAGLU NAGPA NAIP NALF1 NAP1L2 NAP1L4 NAPB NAPEPLD NARS2 NAT1 NAT10 NAT8 NAT8B NAT9 NAV2
NAXD NBEA NBL1 NBPF1 NBPF10 NBR1 NCAM1 NCAPD2 NCAPG NCAPG2 NCBP2 NCEH1 NCK2 NCKAP1 NCKAP5 NCLN NCMAP NCOA2 NCOA3 NCOA4 NCOA6 NCOA7 NCOR1 NCOR2 NCR3
NCS1 NDC1 NDE1 NDEL1 NDN NDOR1 NDRG1 NDRG2 NDRG4 NDST1 NDUFA11 NDUFA2 NDUFA6 NDUFAB1 NDUFAF5 NDUFB3 NDUFB6 NDUFB7 NDUFB8 NDUFC2 NDUFS1 NDUFS5 NDUFS6 NDUFS7 NDUFV2
NEB NECTIN1 NECTIN2 NEDD1 NEDD4 NEDD4L NEDD8 NEDD9 NEGR1 NEK10 NEK2 NEK3 NEK4 NEK5 NEK6 NELL2 NEMF NEO1 NES NET1 NEU1 NEU3 NEU4 NF1 NFASC
NFAT5 NFATC2 NFATC2IP NFATC3 NFE2L2 NFIA NFIB NFIC NFIX NFKB1 NFKBIA NFKBIZ NFX1 NFXL1 NFYA NFYC NGDN NGEF NGRN NHEJ1 NHERF1 NHSL3 NIBAN1 NIBAN2 NID1
NID2 NIN NINJ1 NINJ2 NIPA2 NIPAL1 NIPAL2 NIPBL NIPSNAP1 NIT2 NKAIN2 NKAIN4 NKAP NKD1 NKPD1 NKX2-8 NLGN4Y NLK NLN NLRC4 NLRC5 NLRP1 NLRP12 NME1 NME7
NMT2 NNMT NOC3L NODAL NOL10 NOL11 NOL12 NOL4L NOL7 NOL9 NOLC1 NOMO1 NOMO3 NONO NOP10 NOP16 NOP2 NOP53 NOP58 NOS1AP NOSIP NOSTRIN NOTCH1 NOTCH2 NOTCH2NLA
NOX1 NOX3 NOX5 NOXO1 NPAS2 NPC1 NPEPPS NPHP1 NPHP4 NPLOC4 NPM2 NPNT NPR2 NPRL2 NPSR1 NPTN NPTXR NQO1 NQO2 NR0B1 NR0B2 NR1D1 NR1H2 NR1H3 NR1H4
NR1I2 NR1I3 NR2C1 NR2F1 NR2F2 NR2F6 NR3C1 NR5A1 NR5A2 NR6A1 NRAS NRBF2 NRCAM NRDE2 NREP NRG2 NRL NRM NRP1 NRP2 NRSN1 NRSN2 NRXN2 NRXN3 NSL1
NSMCE1 NSMCE2 NSMCE4A NSMF NSUN5 NSUN6 NT5C2 NT5C3A NT5DC1 NT5DC3 NT5E NTAN1 NTHL1 NTM NTN1 NTN4 NUAK1 NUAK2 NUBPL NUCKS1 NUDC NUDCD1 NUDT13 NUDT18 NUDT19
NUDT3 NUDT5 NUDT6 NUDT8 NUDT9 NUF2 NUFIP1 NUFIP2 NUGGC NUMA1 NUMB NUP107 NUP153 NUP155 NUP205 NUP210 NUP214 NUP35 NUP43 NUP85 NUP88 NUP93 NUP98 NXN NXPH2
NXPH3 NYNRIN OAS1 OCA2 OCLN ODAD3 ODAD4 ODC1 OGA OGFR OGT OIT3 OLA1 OLFML1 OLFML3 ONECUT2 ONECUT3 OPA1 OPA3 OPN3 OPRK1 OPTN OR1F1 OR2F1 OR5B12
OR6V1 OR7D2 OR8B8 OR9Q1 ORAI3 ORC2 ORC3 ORC4 ORC5 ORM1 ORM2 ORMDL3 OSBP OSBP2 OSBPL10 OSBPL11 OSBPL1A OSBPL3 OSBPL6 OSBPL9 OSER1 OSGEP OSGEPL1 OSGIN1 OTC
OTOF OTOP1 OTUB2 OTUD4 OTUD5 OTUD7A OTUD7B OTULIN OVGP1 OXA1L OXR1 P2RX2 P2RX7 P2RY2 P3H4 P4HA1 P4HB PA2G4 PABPC4 PABPN1 PACRG PACS1 PACSIN2 PACSIN3 PAF1
PAFAH1B1 PAFAH2 PAH PAK1 PAK1IP1 PAK2 PAK4 PAK5 PALB2 PALLD PALM PALM2AKAP2 PALS1 PAN2 PANK1 PANK2 PANK4 PANX1 PANX2 PAPPA PAPSS1 PAQR4 PAQR7 PAQR8 PARD3
PARD3B PARD6B PARK7 PARL PARN PARP12 PARP14 PARP2 PARP4 PASD1 PATJ PATL1 PATZ1 PAX5 PAX8 PAXBP1 PAXIP1 PBLD PBRM1 PBX1 PC PCBD2 PCBP1 PCBP2 PCCA
PCCB PCDH1 PCDH7 PCED1B PCF11 PCGF2 PCGF3 PCGF5 PCID2 PCIF1 PCK1 PCK2 PCLAF PCM1 PCNX1 PCNX3 PCSK4 PCSK6 PCSK9 PCTP PCYOX1 PCYT1A PCYT1B PCYT2 PDCD10
PDE11A PDE12 PDE1A PDE1C PDE3A PDE3B PDE4B PDE4D PDE4DIP PDE5A PDE6C PDE6D PDE6G PDE7A PDE8A PDE8B PDE9A PDF PDGFB PDGFRB PDGFRL PDHX PDIA5 PDILT PDK1
PDK2 PDK3 PDLIM1 PDLIM2 PDLIM3 PDLIM5 PDPK1 PDPR PDS5A PDSS1 PDSS2 PDXDC1 PDXK PDXP PDZD2 PDZD7 PDZD8 PDZK1 PDZK1IP1 PDZRN3 PEAK1 PEBP1 PEBP4 PECAM1 PECR
PEF1 PELI1 PELI2 PELO PEMT PEPD PER2 PERP PES1 PEX1 PEX11G PEX12 PEX14 PEX26 PEX3 PEX5 PEX5L PEX6 PEX7 PFAS PFDN1 PFDN2 PFDN4 PFDN5 PFKFB1
PFKFB2 PFN3 PGAP1 PGAP3 PGC PGF PGGT1B PGLYRP2 PGM1 PGM2L1 PGM5 PGPEP1 PGRMC2 PGS1 PHACTR1 PHACTR2 PHACTR3 PHACTR4 PHAF1 PHB1 PHB2 PHC2 PHETA1 PHEX PHF10
PHF12 PHF13 PHF14 PHF20 PHF20L1 PHF21A PHF3 PHF5A PHF8 PHGDH PHKA2 PHKB PHKG2 PHLDA2 PHLDB1 PHLPP1 PHLPP2 PHRF1 PHYH PHYHD1 PHYHIP PHYHIPL PI4K2A PI4KA PIAS1
PIAS2 PIBF1 PICALM PID1 PIF1 PIGF PIGL PIGN PIGP PIGU PIGV PIH1D1 PIH1D2 PIK3AP1 PIK3C2B PIK3CB PIK3CD PIK3IP1 PIK3R1 PIK3R2 PIK3R3 PIKFYVE PIM1 PIM3 PIN4
PINK1 PINX1 PIP4K2A PIP4K2B PIP5K1B PIP5K1C PIPOX PITHD1 PITPNB PITPNC1 PITPNM2 PITX1 PITX3 PIWIL2 PKD1 PKD1L1 PKD2 PKD2L1 PKD2L2 PKDCC PKDREJ PKHD1 PKHD1L1 PKIB PKIG
PKLR PKMYT1 PKP2 PKP4 PLA2G12B PLA2G1B PLA2G2A PLA2G2E PLA2G4C PLA2G7 PLAAT3 PLCB1 PLCB3 PLCD3 PLCE1 PLCG2 PLCH1 PLCXD2 PLD1 PLEKHA2 PLEKHA5 PLEKHA6 PLEKHA7 PLEKHA8P1 PLEKHB1
PLEKHB2 PLEKHF2 PLEKHG1 PLEKHG2 PLEKHG3 PLEKHG5 PLEKHG6 PLEKHH2 PLEKHJ1 PLEKHM2 PLEKHM3 PLEKHS1 PLG PLIN1 PLIN3 PLIN4 PLIN5 PLK1 PLK2 PLLP PLOD1 PLOD2 PLOD3 PLPP1 PLPP3
PLPPR1 PLSCR1 PLSCR3 PLSCR4 PLTP PLXDC1 PLXNA2 PLXNA4 PLXNB1 PLXNB2 PLXNC1 PLXND1 PMF1 PMFBP1 PMM1 PMM2 PMPCB PMS1 PMVK PNCK PNISR PNKD PNLIPRP1 PNLIPRP2 PNOC
PNPLA3 PNPLA4 PNPO PNPT1 PNRC1 PNRC2 POC1A POC1B PODN POFUT1 POLA1 POLB POLD2 POLD3 POLD4 POLDIP3 POLG POLG2 POLL POLN POLR1B POLR1C POLR1D POLR1H POLR2B
POLR2C POLR2D POLR2E POLR2H POLR2I POLR3A POLR3B POLR3E POLR3GL POLR3H POLRMT POM121 POMGNT1 PON2 POP5 POPDC2 POR PORCN POT1 POU2AF1 POU2AF2 POU2F1 POU6F2 PPA1 PPA2
PPAN-P2RY11 PPARA PPARD PPARG PPARGC1A PPARGC1B PPCDC PPEF2 PPFIA1 PPFIA3 PPFIBP1 PPFIBP2 PPIC PPIG PPIH PPIL1 PPIL2 PPIL3 PPIL4 PPL PPM1D PPM1E PPM1G PPM1H PPM1L
PPOX PPP1CC PPP1R10 PPP1R11 PPP1R12A PPP1R13L PPP1R14A PPP1R15B PPP1R16B PPP1R1A PPP1R1B PPP1R1C PPP1R2 PPP1R21 PPP1R27 PPP1R35 PPP1R3D PPP1R9A PPP2CA PPP2CB PPP2R1B PPP2R2A PPP2R2B PPP2R2C PPP2R3C
PPP2R5B PPP2R5E PPP3CA PPP4C PPP4R1 PPP4R2 PPP4R3A PPP4R3B PPP4R4 PPP5C PPP6C PPP6R2 PPP6R3 PPRC1 PPTC7 PQBP1 PRAG1 PRAP1 PRCC PRDM10 PRDM16 PRDM5 PRDX1 PRDX3 PRDX6
PRELID3B PREX1 PRF1 PRG2 PRIM1 PRIM2 PRKAA1 PRKAA2 PRKAB2 PRKAG2 PRKAR1A PRKAR1B PRKAR2A PRKCA PRKCD PRKCE PRKCI PRKCZ PRKDC PRKG1 PRKN PRLR PRM3 PRMT5 PRND
PROC PROCA1 PROCR PRODH2 PROM1 PRORP PROSER2 PROX1 PROZ PRPF18 PRPF19 PRPF38B PRPF4 PRPF40A PRPF6 PRPSAP1 PRPSAP2 PRR13 PRR14 PRR15L PRR23E PRR3 PRR4 PRR5 PRRC2C
PRRG2 PRRG4 PRRT2 PRSS3 PRSS36 PRSS48 PRSS8 PRUNE2 PRXL2A PSAP PSAT1 PSD4 PSEN1 PSG1 PSG2 PSMA1 PSMA3 PSMA5 PSMA6 PSMB1 PSMB10 PSMB3 PSMB4 PSMB5 PSMB7
PSMC1 PSMC3IP PSMC4 PSMD1 PSMD10 PSMD3 PSMD4 PSMD7 PSMD9 PSME1 PSME3IP1 PSMF1 PSORS1C3 PSTPIP1 PSTPIP2 PTAFR PTAR1 PTBP1 PTBP2 PTBP3 PTCD2 PTCHD4 PTEN PTF1A PTGDR2
PTGDS PTGES2 PTGES3 PTGFRN PTGR1 PTGR2 PTGR3 PTK2 PTK2B PTK7 PTMS PTP4A1 PTP4A2 PTPA PTPN1 PTPN11 PTPN12 PTPN14 PTPN23 PTPN4 PTPRA PTPRF PTPRG PTPRH PTPRJ
PTPRK PTPRM PTPRN PTPRN2 PTPRO PTPRR PTPRS PTPRT PTPRU PTRH2 PTS PTTG1IP PUDP PUF60 PUM1 PUM2 PUM3 PUS10 PUS3 PVR PWP1 PXDC1 PXK PXMP4 PXN
PXYLP1 PYCARD PYGL PYM1 PYY QKI QNG1 QPCTL QPRT QRICH1 QRSL1 R3HCC1L R3HDM1 RAB10 RAB11A RAB11B RAB11FIP1 RAB11FIP3 RAB11FIP4 RAB11FIP5 RAB13 RAB14 RAB17 RAB1A RAB27A
RAB2B RAB30 RAB31 RAB32 RAB33B RAB35 RAB36 RAB37 RAB3B RAB3C RAB3GAP1 RAB3IL1 RAB40B RAB42 RAB43 RAB4A RAB5B RAB5C RAB5IF RAB6A RAB7A RABEP1 RABEP2 RABEPK RABGAP1
RABGAP1L RABGEF1 RABGGTB RABL3 RACGAP1 RACK1 RAD1 RAD18 RAD50 RAD51AP1 RAD51B RAD54L RAD54L2 RAF1 RAG2 RAI1 RAI14 RALB RALBP1 RALGAPA1 RALGAPA2 RALGAPB RALGPS1 RALGPS2 RALY
RAMP1 RAN RANBP10 RANBP2 RANBP3 RANBP9 RANGAP1 RAP1A RAP1GAP RAP1GDS1 RAP2B RAP2C RAPGEF1 RAPGEF2 RAPGEF3 RAPGEF4 RAPGEF5 RAPGEF6 RAPGEFL1 RAPSN RARA RARS1 RARS2 RASA1 RASAL2
RASEF RASGRF1 RASGRF2 RASL12 RASSF10 RASSF3 RASSF4 RASSF5 RASSF6 RASSF9 RAVER1 RB1 RB1CC1 RBBP5 RBBP7 RBBP8NL RBBP9 RBCK1 RBFOX2 RBIS RBKS RBL1 RBL2 RBM12 RBM12B
RBM14 RBM15 RBM18 RBM19 RBM20 RBM22 RBM23 RBM25 RBM26 RBM27 RBM28 RBM3 RBM33 RBM39 RBM4 RBM41 RBM42 RBM44 RBM47 RBM4B RBMS1 RBMS3 RBP4 RBP5 RBPJ
RBPMS RBSN RBX1 RC3H2 RCAN1 RCAN3 RCBTB1 RCC1 RCC2 RCL1 RCN1 RCOR1 RCOR2 RDH13 RDH16 RDH5 RDX RECQL5 REEP1 REG4 RELA RELCH RELL1 RELN RENBP
REP15 REPS1 RERE REV1 REV3L REXO4 RFC1 RFC3 RFC4 RFFL RFNG RFT1 RFTN1 RFTN2 RFX1 RFX4 RFX6 RFX7 RGL1 RGMB RGN RGP1 RGS12 RGS22 RGS3
RGS9 RHBDD3 RHBDL2 RHBDL3 RHBG RHCE RHEB RHEX RHO RHOA RHOBTB2 RHOBTB3 RHOC RHOF RHOH RHOQ RHPN2 RIC8B RIGI RILPL1 RILPL2 RIN2 RIN3 RIOK3 RIPK1
RIPK4 RIPOR2 RIPOR3 RLN3 RMDN3 RMI2 RMND1 RNASE13 RNASE8 RNASEH2C RNASET2 RND1 RNF10 RNF103 RNF11 RNF114 RNF115 RNF121 RNF126 RNF128 RNF13 RNF135 RNF14 RNF144A RNF144B
RNF146 RNF149 RNF152 RNF157 RNF168 RNF169 RNF181 RNF185 RNF19A RNF19B RNF216 RNF220 RNF32 RNF32-DT RNF34 RNF38 RNF4 RNF40 RNF41 RNF43 RNF44 RNF5 RNF6 RNF7 RNF8
RNGTT RNPC3 RNPEP ROBO1 ROBO2 ROCK2 ROMO1 ROR2 RORA RORC ROS1 RP1L1 RPA2 RPA3 RPE RPF1 RPGRIP1L RPH3AL RPIA RPL10A RPL18 RPL23 RPL26 RPL27 RPL27A
RPL29 RPL31 RPL32 RPL34 RPL37 RPL38 RPL41 RPL6 RPP25L RPP30 RPP40 RPRD1B RPRD2 RPRML RPS11 RPS12 RPS14 RPS15 RPS15A RPS16 RPS19 RPS2 RPS20 RPS21 RPS25
RPS26 RPS3 RPS3A RPS4Y1 RPS6 RPS6KA1 RPS6KA3 RPS6KB2 RPS6KC1 RPS7 RPS9 RPSA RRAGD RRAS RRBP1 RREB1 RRP12 RRP7A RRS1 RSBN1L RSF1 RSPH14 RSRC1 RTCB RTEL1
RTF2 RTKN RTL3 RTL8C RTN3 RTN4 RTN4IP1 RTN4RL1 RTN4RL2 RTTN RUFY2 RUFY3 RUNDC3A RUNX1 RUNX3 RUSF1 RUVBL1 RWDD1 RWDD2B RWDD3 RXRA RYK S100A13 S100A16 S100P
SAA1 SAA4 SACK1A SACK1B SACK1E SACK1H SAE1 SAFB2 SALL2 SALL4 SAMD1 SAMD14 SAMD4A SAMD4B SAMD8 SAMHD1 SAMTOR SANBR SAP130 SAP30L SAR1B SARDH SART1 SART3 SASH1
SASH3 SASS6 SAT2 SATL1 SAXO4 SAXO6 SBF2 SCAF11 SCAI SCAMP2 SCAMP4 SCAND1 SCAND3 SCAP SCAPER SCARA3 SCARA5 SCARB1 SCARB2 SCD SCFD1 SCFD2 SCGB2A2 SCGN SCIMP
SCIN SCLT1 SCLY SCMH1 SCML2 SCML4 SCN1B SCN3A SCN7A SCN8A SCN9A SCNN1A SCO2 SCOC SCP2 SCRN3 SCTR SCUBE1 SCYL1 SCYL3 SDAD1 SDC1 SDC2 SDC3 SDC4
SDCBP2 SDF2 SDHAF3 SDK1 SDR39U1 SDR9C7 SEBOX SEC11C SEC13 SEC14L1 SEC14L2 SEC14L4 SEC16B SEC22B SEC23A SEC23B SEC24A SEC24C SEC24D SEC31A SEC61A2 SEC63 SECISBP2 SECTM1 SEH1L
SEL1L SELENBP1 SELENOF SELENOI SELENON SELENOP SELENOT SEM1 SEMA3A SEMA3B SEMA3C SEMA3F SEMA4B SEMA4G SEMA6A SEMA6C SEMA7A SENP1 SENP2 SENP3 SENP5 SEPHS2 SEPSECS SEPTIN4 SERAC1
SERGEF SERINC2 SERINC3 SERINC5 SERP1 SERPINA1 SERPINA10 SERPINA11 SERPINA12 SERPINA5 SERPINA6 SERPINA7 SERPINA9 SERPINB1 SERPINB6 SERPINC1 SERPINE1 SERPINF1 SERPINF2 SERPINH1 SERPINI1 SERPINI2 SERTAD2 SESN1 SESN2
SESTD1 SETBP1 SETD1A SETD2 SETD4 SETD5 SETDB1 SETDB2 SETMAR SETX SEZ6 SEZ6L SEZ6L2 SF3A2 SF3A3 SF3B5 SF3B6 SFI1 SFPQ SFRP1 SFRP4 SFSWAP SFT2D2 SFTPD SFXN1
SFXN2 SFXN5 SGCA SGCD SGCE SGIP1 SGK1 SGK2 SGK3 SGMS1 SGPL1 SGTA SGTB SH2B1 SH2D3A SH2D4A SH3BGRL2 SH3BP2 SH3BP4 SH3D19 SH3GL1 SH3KBP1 SH3PXD2A SH3PXD2B SH3RF1
SH3RF2 SH3RF3 SH3TC1 SH3YL1 SHANK2 SHANK3 SHARPIN SHB SHBG SHC1 SHC2 SHC4 SHE SHF SHFL SHH SHISA5 SHISAL2A SHLD1 SHLD2 SHOC2 SHPK SHPRH SHROOM3 SHTN1
SIAH2 SIDT1 SIGLEC8 SIK2 SIKE1 SIL1 SIM2 SIMC1 SIN3A SIPA1L1 SIPA1L3 SIRAL2 SIRPG SIRT1 SIRT2 SIRT4 SIRT5 SIRT7 SIVA1 SKA2 SKAP1 SKAP2 SKI SKIC2 SKIDA1
SKP2 SLA2 SLC10A1 SLC12A3 SLC12A7 SLC12A9 SLC13A3 SLC13A5 SLC16A1 SLC16A10 SLC16A14 SLC16A3 SLC16A4 SLC16A5 SLC16A9 SLC17A1 SLC17A2 SLC17A3 SLC17A4 SLC17A5 SLC17A7 SLC17A8 SLC17A9 SLC19A1 SLC19A2
SLC19A3 SLC19A4P SLC1A2 SLC1A3 SLC1A4 SLC1A7 SLC20A1 SLC20A2 SLC22A1 SLC22A11 SLC22A2 SLC22A23 SLC22A25 SLC22A3 SLC22A4 SLC22A7 SLC22A9 SLC23A1 SLC23A2 SLC24A4 SLC25A11 SLC25A12 SLC25A13 SLC25A15 SLC25A16
SLC25A17 SLC25A19 SLC25A20 SLC25A21 SLC25A25 SLC25A26 SLC25A28 SLC25A29 SLC25A33 SLC25A37 SLC25A38 SLC25A42 SLC25A43 SLC25A44 SLC25A45 SLC25A5 SLC25A51 SLC25A6 SLC26A1 SLC26A2 SLC26A3 SLC26A5 SLC26A8 SLC27A2 SLC27A5
SLC28A1 SLC28A2 SLC29A3 SLC29A4 SLC2A1 SLC2A13 SLC2A14 SLC2A2 SLC2A9 SLC30A1 SLC30A10 SLC30A4 SLC30A6 SLC31A1 SLC33A1 SLC34A1 SLC35A2 SLC35A3 SLC35B1 SLC35B4 SLC35D2 SLC35D4 SLC35F3 SLC36A1 SLC37A1
SLC38A1 SLC38A11 SLC38A2 SLC38A3 SLC38A4 SLC38A5 SLC38A7 SLC38A9 SLC39A11 SLC39A14 SLC39A5 SLC39A7 SLC39A9 SLC40A1 SLC41A1 SLC41A3 SLC43A1 SLC43A2 SLC43A3 SLC44A1 SLC44A2 SLC44A3 SLC45A1 SLC45A2 SLC45A3
SLC45A4 SLC46A1 SLC47A1 SLC47A2 SLC4A11 SLC4A1AP SLC4A3 SLC51B SLC5A10 SLC5A11 SLC5A2 SLC5A6 SLC5A9 SLC66A2 SLC66A3 SLC67A1-AS SLC67A2 SLC68A1 SLC6A1 SLC6A11 SLC6A12 SLC6A13 SLC6A4 SLC6A9 SLC7A10
SLC7A11 SLC7A13 SLC7A14 SLC7A5 SLC7A5P1 SLC7A6 SLC7A7 SLC7A9 SLC8A3 SLC9A6 SLC9A8 SLC9B2 SLCO1A2 SLCO2B1 SLCO4A1 SLF2 SLFNL1 SLIT1 SLIT3 SLMAP SLX4 SLX4IP SMAD2 SMAD3 SMAD4
SMAD6 SMAD7 SMAP1 SMAP2 SMARCA1 SMARCA4 SMARCAD1 SMARCAL1 SMARCC2 SMARCD2 SMC3 SMCO4 SMG1 SMG5 SMG6 SMG7 SMG8 SMIM11 SMIM12 SMIM14 SMIM8 SMO SMOC1 SMOX SMPD3
SMPDL3A SMPDL3B SMPX SMTN SMU1 SMUG1 SMURF1 SMURF2 SMYD2 SMYD3 SMYD4 SMYD5 SNAI1 SNAI2 SNAP25 SNAPC2 SNAPC5 SND1 SNED1 SNF8 SNHG32 SNIP1 SNN SNORC SNRK
SNRNP200 SNRNP27 SNRNP35 SNRNP48 SNRPA1 SNRPB SNRPB2 SNRPC SNRPD3 SNRPE SNRPF SNRPG SNRPN SNTB1 SNTG1 SNX10 SNX13 SNX14 SNX15 SNX16 SNX24 SNX25 SNX29 SNX30 SNX32
SNX4 SNX5 SOAT1 SOAT2 SOBP SOCS1 SOCS2 SOCS5 SOCS7 SOD2 SON SORBS1 SORBS2 SORBS3 SORL1 SORT1 SOS1 SOWAHA SOWAHB SOX13 SOX5 SOX6 SOX9 SP1 SP100
SP2 SP3 SP5 SP8 SPAG16 SPAG17 SPAG8 SPAG9 SPARCL1 SPATA13 SPATA2 SPATA21 SPATA25 SPATA9 SPATS1 SPATS2 SPC25 SPDYC SPECC1L SPEF1 SPEN SPG11 SPG21 SPG7 SPHK1
SPIDR SPIN1 SPINK1 SPINT4 SPIRE1 SPIRE2 SPMAP1 SPMIP2 SPNS3 SPOCK2 SPOCK3 SPON1 SPOPL SPPL2A SPPL3 SPR SPRED1 SPRED2 SPRY2 SPRY4 SPRYD7 SPSB1 SPTAN1 SPTBN1 SPTBN2
SPTBN4 SPTLC3 SPTSSA SQSTM1 SRARP SRBD1 SRC SRCIN1 SRD5A3 SREBF1 SREK1IP1 SRF SRGAP1 SRGAP3 SRP14 SRP19 SRP54 SRPK1 SRPK2 SRPRA SRPX2 SRRT SRSF1 SRSF10 SRSF4
SRSF6 SRSF8 SRXN1 SS18L1 SSBP1 SSBP2 SSBP3 SSC4D SSH2 SSR2 SSTR1 SSU72 SSUH2 ST13 ST14 ST18 ST3GAL1 ST3GAL2 ST3GAL3 ST3GAL6 ST6GAL1 ST6GALNAC1 ST7 ST8SIA3 ST8SIA6
STAB2 STAG1 STAG2 STAG3 STAM STAP2 STARD10 STARD13 STARD3 STARD4 STARD7 STAT1 STAT2 STAT3 STAT4 STAT5A STAT5B STAT6 STAU1 STAU2 STC2 STEAP2 STEAP3 STIM1 STIMATE
STK10 STK11IP STK24 STK25 STK3 STK31 STK35 STK38L STK39 STK4 STK40 STKLD1 STN1 STOM STON2 STOX1 STPG4 STRA8 STRBP STRIP1 STRN STRN3 STT3B STX12 STX16
STX18 STX1B STX3 STX4 STX5 STX6 STX8 STXBP4 STXBP5 STXBP6 STYX STYXL1 SUCLA2 SUCLG1 SUCLG2 SUCO SUFU SUGCT SUGP1 SUGT1 SULF2 SULT1A2 SULT1B1 SULT1C2 SULT2A1
SULT2B1 SULT6B1 SUMF1 SUN1 SUN2 SUOX SUPT16H SUPT3H SUPT4H1 SUPT6H SUPT7L SUPV3L1 SUSD1 SUSD4 SUSD5 SUSD6 SUV39H1 SUV39H2 SV2B SVIL SVOP SWT1 SYBU SYCP2 SYCP2L
SYF2 SYMPK SYN3 SYNC SYNCRIP SYNE1 SYNE3 SYNGAP1 SYNGR1 SYNGR2 SYNJ1 SYNJ2 SYNJ2BP SYNM SYS1 SYT1 SYT12 SYT7 SYTL3 SZRD1 SZT2 TAAR9 TAB3 TACC2 TACO1
TACR1 TACR2 TADA1 TADA3 TAF1 TAF12 TAF1B TAF1D TAF2 TAF3 TAF4 TAF4B TAF6 TAF9 TAFA1 TAFA2 TAGLN3 TAL1 TAMALIN TANC1 TANGO6 TANK TAOK3 TAPBP TAPT1
TARBP1 TARS1 TARS2 TASOR2 TASP1 TAT TATDN2 TATDN3 TBC1D1 TBC1D12 TBC1D14 TBC1D16 TBC1D19 TBC1D2 TBC1D22A TBC1D22B TBC1D23 TBC1D24 TBC1D2B TBC1D4 TBC1D5 TBC1D8 TBC1D9 TBCCD1 TBCD
TBCE TBCEL TBKBP1 TBL1X TBL1XR1 TBL1Y TBP TBPL2 TBX15 TBX4 TBXAS1 TC2N TCAF1 TCAIM TCEA2 TCEA3 TCEAL1 TCEAL8 TCEANC2 TCERG1 TCF7L1 TCF7L2 TCIM TCIRG1 TCN1
TCOF1 TCP10L TCP11L1 TCTN1 TDP2 TDRD7 TDRD9 TEAD1 TEAD4 TECPR2 TECTA TECTB TEDC1 TEF TEFM TEKT5 TENM1 TENM4 TENT4A TENT4B TENT5A TEP1 TEPSIN TERB2 TERF2
TES TESC TESK2 TET1 TET2 TET3 TEX14 TEX2 TEX30 TEX56P TF TFAP2E TFB1M TFDP1 TFEB TFIP11 TFPI TFR2 TFRC TGFB1I1 TGFB2 TGFB3 TGFBI TGFBR2 TGFBR3
TGFBRAP1 TGIF1 TGM1 TGM2 TGM4 TGOLN2 TGS1 THADA THAP1 THAP12 THAP4 THAP5 THAP7 THAP8 THEMIS THNSL1 THOC1 THOP1 THRA THRAP3 THRB THRSP THSD4 THSD7B THTPA
THUMPD3 TIA1 TIAL1 TIAM1 TIAM2 TICAM1 TIFA TIGD2 TIGD3 TIGD4 TIGD6 TIMM10 TIMM13 TIMM17A TIMM22 TIMM23 TIMM44 TIMM8B TIMM9 TIMMDC1 TINAG TINAGL1 TIPARP TIPE1 TJAP1
TJP1 TJP2 TK1 TK2 TLCD4 TLDC2 TLE1 TLE3 TLE4 TLE5 TLK1 TLK2 TLL2 TLN1 TLN2 TLR2 TLR5 TLX1NB TM4SF1 TM4SF18 TM4SF19 TM4SF4 TM4SF5 TM9SF2 TM9SF3
TM9SF4 TMBIM6 TMC1 TMC7 TMCC1 TMCC3 TMCO1 TMCO2 TMED10 TMED2 TMED5 TMED8 TMED9 TMEFF2 TMEM101 TMEM102 TMEM105 TMEM106A TMEM107 TMEM11 TMEM116 TMEM117 TMEM120A TMEM120B TMEM123
TMEM126B TMEM127 TMEM128 TMEM131 TMEM131L TMEM132B TMEM135 TMEM139 TMEM140 TMEM143 TMEM14A TMEM150A TMEM160 TMEM163 TMEM164 TMEM167A TMEM167B TMEM169 TMEM170B TMEM177 TMEM18 TMEM181 TMEM182 TMEM183A TMEM186
TMEM202 TMEM209 TMEM217 TMEM219 TMEM220 TMEM230 TMEM245 TMEM250 TMEM254 TMEM255A TMEM258 TMEM260 TMEM266 TMEM270 TMEM33 TMEM37 TMEM38B TMEM41A TMEM45B TMEM51 TMEM52 TMEM53 TMEM59 TMEM63A TMEM63B
TMEM69 TMEM72 TMEM74B TMEM87A TMEM87B TMEM8B TMEM94 TMEM97 TMIGD1 TMOD3 TMPRSS2 TMPRSS3 TMPRSS4 TMPRSS6 TMPRSS9 TMT1A TMT1B TMX2 TNFAIP3 TNFAIP8 TNFRSF10B TNFRSF11B TNFRSF14 TNFRSF19 TNFRSF1A
TNFRSF8 TNFSF10 TNFSF12 TNFSF12-TNFSF13 TNFSF4 TNIK TNIP2 TNKS TNKS2 TNNI3K TNP2 TNPO2 TNPO3 TNR TNRC18 TNRC6A TNRC6B TNS1 TNS2 TNS3 TNXB TOB1 TOB2 TOGARAM1 TOLLIP
TOM1 TOM1L1 TOM1L2 TOMM20L TOMM22 TOMM40 TOMM7 TOMM70 TOP1 TOP1MT TOP2A TOP3A TOP3B TOP6BL TOPBP1 TOR1AIP2 TOR1B TOX2 TOX3 TOX4 TP53 TP53INP2 TP53TG1 TP73 TPCN1
TPD52L1 TPD52L2 TPGS1 TPGS2 TPH2 TPM4 TPP2 TPRKB TPST1 TPT1 TPX2 TRAF3 TRAF3IP2 TRAF4 TRAF7 TRAFD1 TRAIP TRAK1 TRAK2 TRAM1 TRAM2 TRAP1 TRAPPC1 TRAPPC12 TRAPPC13
TRAPPC3 TRAPPC4 TRAPPC6B TRAPPC8 TRAPPC9 TRDN TREH TREML1 TRIB1 TRIB3 TRIM14 TRIM15 TRIM17 TRIM2 TRIM23 TRIM24 TRIM25 TRIM26 TRIM31 TRIM33 TRIM35 TRIM37 TRIM39 TRIM40 TRIM42
TRIM44 TRIM47 TRIM54 TRIM6-TRIM34 TRIM65 TRIM67 TRIM71 TRIM8 TRIO TRIOBP TRIP12 TRIT1 TRMT11 TRMT2A TRNP1 TRPM1 TRPM2 TRPM3 TRPM8 TRPV2 TRPV3 TRUB1 TRUB2 TSC22D1 TSEN2
TSG101 TSGA10IP TSHZ1 TSHZ2 TSKS TSKU TSLIG1 TSLIG3B TSN TSNARE1 TSPAN1 TSPAN14 TSPAN3 TSPAN5 TSPAN8 TSPAN9 TSPEAR TSPYL4 TSSC4 TSSK3 TST TTBK1 TTC1 TTC13 TTC14
TTC17 TTC23L TTC27 TTC3 TTC32 TTC39C TTC6 TTC7A TTF2 TTI1 TTI2 TTLL11 TTLL2 TTLL4 TTLL6 TTLL9 TTPA TTR TTYH3 TUBA1C TUBGCP6 TUFT1 TULP2 TULP4 TUT1
TUT4 TUT7 TWF2 TXLNA TXN TXNDC11 TXNDC12 TXNDC16 TXNDC5 TXNL4A TXNL4B TXNRD2 TYRO3 TYSND1 TYW1 U2AF1 U2SURP UACA UAP1 UBA6 UBAC2 UBALD1 UBAP1 UBAP2 UBAP2L
UBASH3B UBC UBD UBE2D3 UBE2G1 UBE2G2 UBE2H UBE2J2 UBE2K UBE2L6 UBE2O UBE2R2 UBE2T UBE2V1 UBE2V2 UBE2W UBE2Z UBE3B UBE4A UBE4B UBL7 UBLCP1 UBOX5 UBP1 UBQLN1
UBQLN4 UBR1 UBR2 UBR4 UBR5 UBTD1 UBTD2 UBXN2B UBXN4 UBXN8 UCHL3 UCK2 UCKL1 UCN3 UCP2 UCP3 UFC1 UFD1 UFL1 UGDH UGGT1 UGP2 UGT1A8 UGT2A3 UGT2B10
UGT2B7 UHRF2 UIMC1 ULK4 UMPS UNC13D UNC5B UNC5C UNC5CL UNC93A UNC93B1 UNKL UPB1 UPF1 UPF2 UPF3B UPK1A UPK3A UPP2 UQCC1 UQCC2 UQCC6 UQCR11 UQCRC1 UQCRC2
URB1 URGCP UROC1 UROS USF3 USH2A USHBP1 USP10 USP13 USP18 USP2 USP24 USP25 USP3 USP30 USP31 USP32 USP34 USP35 USP36 USP37 USP38 USP4 USP42 USP43
USP45 USP46 USP48 USP53 USP6NL USP7 UST UTP23 UTP3 UTP6 UTRN UTS2R UVRAG UXS1 VAC14 VAMP2 VAMP5 VAMP8 VANGL1 VARS2 VASP VAV2 VAV3 VAX1 VAX2
VCAM1 VCAN VCL VCPIP1 VDAC1 VDAC2 VDR VEGFA VEGFD VEZF1 VEZT VGLL4 VIL1 VIPAS39 VIRMA VIT VLDLR VMO1 VMP1 VNN1 VNN3P VPS11 VPS13A VPS13B VPS13C
VPS13D VPS25 VPS26B VPS28 VPS33A VPS35L VPS37A VPS37B VPS37C VPS37D VPS41 VPS45 VPS52 VPS54 VSNL1 VSTM4 VTA1 VTI1A VTN VWA1 VWA3B VWA8 VWCE VWF WAPL
WAS WASF2 WASF3 WASHC3 WASL WBP1L WBP4 WDCP WDFY1 WDFY2 WDFY3 WDHD1 WDR1 WDR11 WDR12 WDR18 WDR19 WDR20 WDR25 WDR26 WDR33 WDR36 WDR37 WDR43 WDR44
WDR45 WDR46 WDR48 WDR53 WDR59 WDR70 WDR74 WDR77 WDR83 WEE1 WFDC9 WHR1 WHRN WNK1 WNK2 WNK3 WNK4 WNT3 WRAP73 WRNIP1 WSB2 WWC1 WWC2 WWC3 WWOX
WWP2 WWTR1 XAB2 XBP1 XG XKRX XPC XPNPEP1 XPNPEP2 XPNPEP3 XRCC2 XRCC4 XRCC5 XRN1 XRN2 XRRA1 XTBD1 XXYLT1 XYLB XYLT1 XYLT2 YAE1 YAP1 YARS1 YBX1
YDJC YEATS4 YES1 YIF1A YIPF1 YIPF2 YIPF4 YJU2 YLPM1 YME1L1 YOD1 YPEL2 YPEL4 YTHDF2 YWHAG YWHAQ YWHAZ YY1 ZBED1 ZBED10P ZBED4 ZBED8L ZBTB10 ZBTB11 ZBTB16
ZBTB17 ZBTB2 ZBTB20 ZBTB32 ZBTB34 ZBTB38 ZBTB4 ZBTB40 ZBTB41 ZBTB46 ZBTB48 ZBTB7A ZBTB7B ZC2HC1B ZC3H12D ZC3H13 ZC3H14 ZC3H15 ZC3H18 ZC3H3 ZC3H4 ZC3H6 ZC3H7A ZC3H7B ZC3HAV1
ZCCHC14 ZCCHC2 ZCCHC24 ZCCHC3 ZCCHC4 ZCCHC8 ZCWPW1 ZDBF2 ZDHHC14 ZDHHC18 ZDHHC19 ZDHHC20 ZDHHC21 ZDHHC4 ZDHHC5 ZDHHC6 ZEB1 ZER1 ZFAND2A ZFAND2B ZFAND3 ZFAND6 ZFAT ZFC3H1 ZFHX3
ZFP36 ZFP36L2 ZFP37 ZFPM1 ZFR ZFX ZFY ZFYVE1 ZFYVE26 ZFYVE27 ZFYVE9 ZGPAT ZHX2 ZKSCAN1 ZKSCAN2 ZKSCAN4 ZKSCAN8 ZMAT3 ZMAT5 ZMIZ1 ZMPSTE24 ZMYM1 ZMYND10 ZMYND12 ZMYND8
ZNF112 ZNF117 ZNF12 ZNF133 ZNF134 ZNF140 ZNF141 ZNF142 ZNF143 ZNF148 ZNF155 ZNF165 ZNF169 ZNF17 ZNF184 ZNF189 ZNF19 ZNF214 ZNF217 ZNF219 ZNF22 ZNF22-AS1 ZNF221 ZNF223 ZNF224
ZNF225 ZNF226 ZNF227 ZNF230 ZNF232 ZNF233 ZNF234 ZNF235 ZNF248 ZNF251 ZNF256 ZNF26 ZNF267 ZNF268 ZNF277 ZNF280D ZNF284 ZNF3 ZNF300 ZNF302 ZNF304 ZNF317 ZNF331 ZNF334 ZNF335
ZNF341 ZNF343 ZNF345 ZNF350 ZNF362 ZNF365 ZNF367 ZNF384 ZNF385B ZNF394 ZNF395 ZNF407 ZNF408 ZNF417 ZNF418 ZNF420 ZNF431 ZNF432 ZNF433 ZNF436 ZNF441 ZNF443 ZNF444 ZNF445 ZNF45
ZNF451 ZNF460 ZNF480 ZNF503 ZNF507 ZNF512B ZNF518A ZNF529 ZNF530 ZNF548 ZNF549 ZNF551 ZNF555 ZNF561 ZNF562 ZNF563 ZNF564 ZNF565 ZNF566 ZNF567 ZNF569 ZNF57 ZNF580 ZNF587 ZNF589
ZNF592 ZNF600 ZNF605 ZNF606 ZNF607 ZNF608 ZNF609 ZNF611 ZNF614 ZNF615 ZNF618 ZNF629 ZNF638 ZNF668 ZNF682 ZNF684 ZNF687 ZNF688 ZNF689 ZNF691 ZNF696 ZNF7 ZNF704 ZNF710 ZNF75D
ZNF764 ZNF768 ZNF77 ZNF771 ZNF775 ZNF776 ZNF780B ZNF782 ZNF787 ZNF79 ZNF790 ZNF799 ZNF804B ZNF821 ZNF827 ZNF837 ZNF839 ZNFX1 ZNHIT2 ZNHIT6 ZNRD2 ZNRF1 ZNRF3 ZPR1 ZRANB3
ZSCAN1 ZSCAN2 ZSCAN22 ZSCAN31 ZSCAN9 ZSWIM1 ZSWIM3 ZSWIM5 ZSWIM8 ZUP1 ZZEF1 ZZZ3

Gene list: HNF4A
hepatocyte nuclear factor 4, alpha. The protein encoded by this gene is a nuclear transcription factor which binds DNA as a homodimer. The encoded protein controls the expression of several genes, including hepatocyte nuclear factor 1 alpha, a transcription factor which regulates the expression of several hepatic genes. This gene may play a role in development of the liver, kidney, and intestines. Mutations in this gene have been associated with monogenic autosomal dominant non-insulin-dependent diabetes mellitus type I. Alternative splicing of this gene results in multiple transcript variants encoding several different isoforms. [provided by RefSeq, Apr 2012] (NCBI Entrez Gene Database, 3172)
Link: http://www.ncbi.nlm.nih.gov/gene/3172
